# Abnormal mitral valve morphology

Organism: Homo sapiens
Source: Human Phenotype Ontology gene annotations

Any structural anomaly of the mitral valve.

Genes with this phenotype in their diseases (19):
- ACTC1 (actin alpha cardiac muscle 1): Atrial septal defect, ostium secundum type (ORPHA:99103, occasional)
- BRAF (B-Raf proto-oncogene, serine/threonine kinase): Noonan syndrome with multiple lentigines (ORPHA:500, frequent); LEOPARD syndrome 3 (OMIM:613707)
- CCDC22 (CCC complex scaffolding subunit CCDC22): 3C syndrome (ORPHA:7, frequent)
- CITED2 (Cbp/p300 interacting transactivator with ED-rich tail 2): Atrial septal defect, ostium secundum type (ORPHA:99103, occasional)
- DPYSL5 (dihydropyrimidinase like 5): 3C syndrome (ORPHA:7, frequent)
- GATA4 (GATA binding protein 4): Atrial septal defect, ostium secundum type (ORPHA:99103, occasional)
- GATA6 (GATA binding protein 6): Atrial septal defect, ostium secundum type (ORPHA:99103, occasional)
- GNPTAB (N-acetylglucosamine-1-phosphate transferase subunits alpha and beta): Mucolipidosis type II (ORPHA:576, frequent)
- LMNA (lamin A/C): Hutchinson-Gilford progeria syndrome (ORPHA:740, frequent)
- MYH6 (myosin heavy chain 6): Atrial septal defect, ostium secundum type (ORPHA:99103, occasional)
- NKX2-5 (NK2 homeobox 5): Atrial septal defect, ostium secundum type (ORPHA:99103, occasional)
- PTPN11 (protein tyrosine phosphatase non-receptor type 11): Noonan syndrome with multiple lentigines (ORPHA:500, frequent)
- RAF1 (Raf-1 proto-oncogene, serine/threonine kinase): Noonan syndrome with multiple lentigines (ORPHA:500, frequent)
- RPS6KA3 (ribosomal protein S6 kinase A3): Coffin-Lowry syndrome (ORPHA:192, occasional)
- TBX20 (T-box transcription factor 20): Atrial septal defect, ostium secundum type (ORPHA:99103, occasional)
- TLL1 (tolloid like 1): Atrial septal defect, ostium secundum type (ORPHA:99103, occasional)
- VPS35L (VPS35 endosomal protein sorting factor like): 3C syndrome (ORPHA:7, frequent)
- WASHC5 (WASH complex subunit 5): 3C syndrome (ORPHA:7, frequent)
- ZMPSTE24 (zinc metallopeptidase STE24): Hutchinson-Gilford progeria syndrome (ORPHA:740, frequent)

Genes in whose patients this phenotype was looked for and not seen (2):
- KDM6A (lysine demethylase 6A): Kabuki syndrome 1 (OMIM:147920, 0/20)
- KMT2D (lysine methyltransferase 2D): Kabuki syndrome 1 (OMIM:147920, 0/20)

Further genes annotated to more specific terms (147):
- SLC29A3 (solute carrier family 29 member 3)
- DNAJC30 (DnaJ heat shock protein family (Hsp40) member C30)
- BICC1 (BicC family RNA binding protein 1)
- IPO8 (importin 8)
- LRPPRC (leucine rich pentatricopeptide repeat containing)
- MMP21 (matrix metallopeptidase 21)
- BGN (biglycan)
- ABCC6 (ATP binding cassette subfamily C member 6)
- GBA1 (glucosylceramidase beta 1)
- ROBO1 (roundabout guidance receptor 1)
- CHST3 (carbohydrate sulfotransferase 3)
- LTBP3 (latent transforming growth factor beta binding protein 3)
- PRG4 (proteoglycan 4)
- STX1A (syntaxin 1A)
- GANAB (glucosidase II alpha subunit)
- GTF2IRD1 (GTF2I repeat domain containing 1)
- PLXND1 (plexin D1)
- CHST14 (carbohydrate sulfotransferase 14)
- B3GALT6 (beta-1,3-galactosyltransferase 6)
- NPR3 (natriuretic peptide receptor 3)
- POLG (DNA polymerase gamma, catalytic subunit)
- FBN1 (fibrillin 1)
- CREBBP (CREB binding lysine acetyltransferase)
- HRAS (HRas proto-oncogene, GTPase)
- SLC6A6 (solute carrier family 6 member 6)
- VPS13B (vacuolar protein sorting 13 homolog B)
- IFT140 (intraflagellar transport 140)
- SH3PXD2B (SH3 and PX domains 2B)
- SKI (SKI proto-oncogene)
- LZTR1 (leucine zipper like post translational regulator 1)
- MYPN (myopalladin)
- ADAMTS15 (ADAM metallopeptidase with thrombospondin type 1 motif 15)
- TRAF7 (TNF receptor associated factor 7)
- PLD1 (phospholipase D1)
- SACS (sacsin molecular chaperone)
- FBN2 (fibrillin 2)
- MMP14 (matrix metallopeptidase 14)
- ALG5 (ALG5 dolichyl-phosphate beta-glucosyltransferase)
- XYLT2 (xylosyltransferase 2)
- SPRED2 (sprouty related EVH1 domain containing 2)
- CIROZ (ciliated left-right organizer protein containing ZP-N domains)
- PCGF2 (polycomb group ring finger 2)
- KRAS (KRas proto-oncogene, GTPase)
- NDUFB11 (NADH:ubiquinone oxidoreductase subunit B11)
- ANK1 (ankyrin 1)
- MED12 (mediator complex subunit 12)
- GJA1 (gap junction protein alpha 1)
- NF1 (neurofibromin 1)
- RPS6KC1 (ribosomal protein S6 kinase C1)
- COL5A1 (collagen type V alpha 1 chain)
- HEXB (hexosaminidase subunit beta)
- COL2A1 (collagen type II alpha 1 chain)
- FLNA (filamin A)
- TMEM94 (transmembrane protein 94)
- VPS37D (VPS37D subunit of ESCRT-I)
- NR6A1 (nuclear receptor subfamily 6 group A member 1)
- MTX2 (metaxin 2)
- FMR1 (fragile X messenger ribonucleoprotein 1)
- COL1A2 (collagen type I alpha 2 chain)
- MCTP2 (multiple C2 and transmembrane domain containing 2)
- CLIC2 (CLIC family member 2)
- B3GAT3 (beta-1,3-glucuronyltransferase 3)
- MAP3K7 (mitogen-activated protein kinase kinase kinase 7)
- BUD23 (BUD23 rRNA methyltransferase and ribosome maturation factor)
- SMAD3 (SMAD family member 3)
- XYLT1 (xylosyltransferase 1)
- PLOD1 (procollagen-lysine,2-oxoglutarate 5-dioxygenase 1)
- TGFBR2 (transforming growth factor beta receptor 2)
- TGFBR1 (transforming growth factor beta receptor 1)
- PKD1 (polycystin 1, transient receptor potential channel interacting)
- POLR1A (RNA polymerase I subunit A)
- CLIP2 (CAP-Gly domain containing linker protein 2)
- MYH7 (myosin heavy chain 7)
- FIBP (FGF1 intracellular binding protein)
- ATXN7L3 (ataxin 7 like 3)
- DZIP1 (DAZ interacting zinc finger protein 1)
- CBS (cystathionine beta-synthase)
- HCN4 (hyperpolarization activated cyclic nucleotide gated potassium channel 4)
- TNXB (tenascin XB)
- COL1A1 (collagen type I alpha 1 chain)
- HNRNPH2 (heterogeneous nuclear ribonucleoprotein H2)
- MMP2 (matrix metallopeptidase 2)
- SLC34A2 (solute carrier family 34 member 2)
- MAPK1 (mitogen-activated protein kinase 1)
- SMAD2 (SMAD family member 2)
- DNAJB11 (DnaJ heat shock protein family (Hsp40) member B11)
- DCHS1 (dachsous cadherin-related 1)
- MFAP5 (microfibril associated protein 5)
- NCF1 (neutrophil cytosolic factor 1)
- EXTL3 (exostosin like glycosyltransferase 3)
- SELENON (selenoprotein N)
- FKBP6 (FKBP prolyl isomerase family member 6 (inactive))
- BRF1 (BRF1 general transcription factor IIIB subunit)
- VWF (von Willebrand factor)
- FMN2 (formin 2)
- EP300 (EP300 lysine acetyltransferase)
- TGFB2 (transforming growth factor beta 2)
- DAW1 (dynein assembly factor with WD repeats 1)
- RYR1 (ryanodine receptor 1)
- COL5A2 (collagen type V alpha 2 chain)
- ELN (elastin)
- TBL2 (transducin beta like 2)
- AGR2 (anterior gradient 2, protein disulphide isomerase family member)
- DSE (dermatan sulfate epimerase)
- BAZ1B (bromodomain adjacent to zinc finger domain 1B)
- BCOR (BCL6 corepressor)
- ZIC3 (Zic family zinc finger 3)
- EIF4H (eukaryotic translation initiation factor 4H)
- COL3A1 (collagen type III alpha 1 chain)
- HCCS (holocytochrome c synthase)
- RFC2 (replication factor C subunit 2)
- NOTCH1 (notch receptor 1)
- TPM3 (tropomyosin 3)
- CCNQ (cyclin Q)
- HGD (homogentisate 1,2-dioxygenase)
- NEK8 (NIMA related kinase 8)
- TPM2 (tropomyosin 2)
- ALG9 (ALG9 alpha-1,2-mannosyltransferase)
- SF3B4 (splicing factor 3b subunit 4)
- FOXF1 (forkhead box F1)
- COX7B (cytochrome c oxidase subunit 7B)
- GTF2IRD2 (GTF2I repeat domain containing 2)
- GNB2 (G protein subunit beta 2)
- TMEM270 (transmembrane protein 270)
- AMOTL1 (angiomotin like 1)
- TBX5 (T-box transcription factor 5)
- GALE (UDP-galactose-4-epimerase)
- GTF2I (general transcription factor IIi)
- MLXIPL (MLX interacting protein like)
- ZNF469 (zinc finger protein 469)
- ENPP1 (ectonucleotide pyrophosphatase/phosphodiesterase 1)
- THBS2 (thrombospondin 2)
- TTN (titin)
- METTL27 (methyltransferase like 27)
- ATP6V1E1 (ATPase H+ transporting V1 subunit E1)
- RPL5 (ribosomal protein L5)
- IFIH1 (interferon induced with helicase C domain 1)
- TAB2 (TGF-beta activated kinase 1 (MAP3K7) binding protein 2)
- PKD2 (polycystin 2, transient receptor potential cation channel)
- UGGT1 (UDP-glucose glycoprotein glucosyltransferase 1)
- AEBP1 (AE binding protein 1)
- SPRED1 (sprouty related EVH1 domain containing 1)
- LIMK1 (LIM domain kinase 1)
- PRDM5 (PR/SET domain 5)
- SMARCA4 (SWI/SNF related BAF chromatin remodeling complex subunit ATPase 4)
- TWNK (twinkle mtDNA helicase)
- ADNP (activity dependent neuroprotector homeobox)

Identifier: HP:0001633
Synonyms: Abnormality of the mitral valve
Parent terms: is a Abnormal atrioventricular valve morphology
Child terms with annotated genes: Mitral valve prolapse (127); Mitral valve calcification (8); Mitral atresia (16); Double orifice mitral valve (1); Abnormal morphology of the chordae tendinae of the mitral valve (4); Abnormal mitral valve leaflet morphology (2)
